# mTOR signaling pathway

Organism: Gallus gallus
Source: miEAA, KEGG mature

microRNAs (1):
gga-miR-130a-3p
